Gene set: THRA
Species: Homo sapiens
Database: Harmonizome dataset Pathway Commons Protein-Protein Interactions
Description: thyroid hormone receptor, alpha. The protein encoded by this gene is a nuclear hormone receptor for triiodothyronine. It is one of the several receptors for thyroid hormone, and has been shown to mediate the biological activities of thyroid hormone. Knockout studies in mice suggest that the different receptors, while having certain extent of redundancy, may mediate different functions of thyroid hormone. Alternatively spliced transcript variants encoding distinct isoforms have been reported. [provided by RefSeq, Jul 2008] (NCBI Entrez Gene Database, 7067)
Link: http://www.ncbi.nlm.nih.gov/gene/7067
Set type: interacting protein
Association: protein-protein associations from low-throughput or high-throughput protein-protein interaction data
Measurement: association by data aggregation

Genes (87):
LIG3, C1D, MED25, BTG1, RGN, BUB3, CUL1, TBL1XR1, POU2F1, MED16, PML, MED24, SUMO1, NR0B2, FOXJ1, NCOA3, RXRB, RANBP9, HDAC3, PRKDC, PCSK2, ZBTB3, OASL, HR, EMD,
TXNRD1, NCOR2, SRC, RXRA, FUS, NSD1, SUMO3, PARP1, COPS2, AKAP13, TRIP11, TRMT13, NCOA6, PTGES3, CDK8, ITGB3BP, UBC, NCOA1, XRCC6, GPS2, SLC16A2, MED29, MED6, DAP3, NR2F1,
NRF1, MED8, SELENOP, MED17, CEP76, NCOR1, HDAC2, CREBBP, RXRG, YWHAH, CLIC1, ESR1, PKM, ARID5A, CDK7, TRIM24, TAF11, CCND1, YWHAQ, MED21, NRIP1, MED1, SUV39H1, AMOT, XRCC5,
TAF7, MED12, TDG, TBL1X, MEF2A, HSPA4, GTF2B, NCOA2, EP300, GRIP1, CREB1, SMC1A
